Organism: Rattus norvegicus
Source: miEAA, miRTarBase mature

microRNAs (1):
rno-miR-133a-3p

microRNA set: Tor2a
